Gene set: Troleandomycin
Species: Homo sapiens
Database: Harmonizome dataset HMDB Metabolites of Enzymes
Link: http://www.hmdb.ca/metabolites/HMDB15448
Set type: metabolite
Association: protein-metabolite associations by manual literature curation
Measurement: association by literature curation

Genes (9):
- ABCB1 (ATP binding cassette subfamily B member 1)
- CYP2A6 (cytochrome P450 family 2 subfamily A member 6)
- CYP2C18 (cytochrome P450 family 2 subfamily C member 18)
- CYP2C19 (cytochrome P450 family 2 subfamily C member 19)
- CYP2C8 (cytochrome P450 family 2 subfamily C member 8)
- CYP2C9 (cytochrome P450 family 2 subfamily C member 9)
- CYP3A4 (cytochrome P450 family 3 subfamily A member 4)
- CYP3A43 (cytochrome P450 family 3 subfamily A member 43)
- CYP3A5 (cytochrome P450 family 3 subfamily A member 5)
